Disease: lung benign neoplasm
Species: Rattus norvegicus
Database: Alliance of Genome Resources disease annotations
Identifier: DOID:3683
Synonyms: tumor of the lung
Parent terms: is a respiratory system benign neoplasm; is a Lung Neoplasms
Child terms with annotated genes: lung adenoma (1)
Evidence codes: IEA electronic annotation

Associated genes (1):
- Kras (KRAS proto-oncogene, GTPase): implicated via orthology, IEA based on KRAS (Hsa)

Further genes annotated to more specific terms (1):
- Anapc2 (anaphase promoting complex subunit 2)
